HOXC9 (homeobox C9)
Homo sapiens, DoRothEA, low-confidence levels D and E

Confidence scale: A (highest, curated) to E (lowest, predicted from motifs or co-expression)

Confidence E, negative mode of regulation (1):
HOXB8

Confidence E, positive mode of regulation (840):
CLIP1, MACROD2, CAPG, ITIH5, DDX11, PDE6G, HSD17B10, CYP11A1, GORAB, CD3D, VWA8, TRIM17, PPP4R3B, PALLD, TRIB2, UTS2B, ALPK1, SLC12A1, HEPH, FSAF1, CXCL14, KCNIP2, ETV1, YJEFN3, HEATR5A,
KRT9, SELENOW, RPRM, FAM156A, SOX6, PARP11, OTUD4, EVI2B, SVIL, PHF20, SERPINB10, ZRANB2, DPP9, CRYL1, OR2G2, TRPC7, SLC17A4, RALGAPA1, RFT1, LBP, MFHAS1, BBS7, HEBP1, CEP350, SLAMF6,
TMEM131L, DYNC1I2, C15orf61, CLRN1, CD59, EPM2A, FJX1, SEC63, SND1, SENP6, FLG, RAD21, TRIM58, BRINP2, NPIPA7, OR7D2, PCDHGB2, DNAJB2, TEF, SEL1L3, SLC13A3, HEMGN, ABTB3, NAPB, KRT10,
IL1B, COL4A5, TAS2R13, RFX3, MORN1, CHST10, DLG4, ZNF45, STRC, HMGA2, ASCL3, ATP12A, LRP4, GPRASP3, ANKRD37, ERMARD, FAM135A, RBBP6, CCDC82, DNAJC30, NGLY1, TMEM9, GPR34, USP37, TGM5,
OR13C5, UQCR10, ZFHX4, PATE4, DMAC2L, SLC14A1, CENPS-CORT, GLT6D1, RNF43, TMEM115, OTC, GUCY2C, SIGLEC11, ARHGAP32, KIF15, HDAC9, ALOXE3, ZNF521, ZNF883, GPBP1L1, NPS, ZNF365, ADAM18, CHD7, SYNE1,
NPIPA3, VKORC1L1, GBE1, HRNR, HOXC6, MBTPS2, CSRP2, ZNF519, CSN3, WFDC6, TPRG1L, HOXC4, IL33R, MYPN, KCNMB1, PIGT, PTH, PPFIBP2, ARHGAP36, CACHD1, TCEAL3, VPS13D, NUDCD1, ZNF345, AMFR,
ZNF80, KLB, CBFB, AQP2, BDP1, CCNB1IP1, REC114, NPIPA1, KPNA1, ABCC11, CDC45, MPZ, PDLIM5, PRDM2, GHRH, ZNRF3, HACD2, YWHAZ, HNRNPM, FOXO1, MRPS5, DHX38, CCDC124, SMAD3, SESTD1,
UGT2B4, GSAP, ACSL6, RMDN2, FAM227A, MCMDC2, ULK1, MED31, MAP2K4, COL1A2, MAS1, CLCA4, H3C10, SLC17A1, KRT36, RIMS2, CASP5, MAEA, OR2T12, ZNF202, SLC18A1, BLTP3B, CRH, CMA1, TRGC1,
KLC2, SDR42E1, LUC7L, UGT8, KRTAP10-6, DYNLRB2, STK31, CFI, STK33, ARHGEF28, KDM2B, UFD1, ADGRV1, PIK3R2, FBXL13, EFCAB5, CHAF1B, PXN, IFNA21, HLA-DQB1, CEP104, KBTBD13, MCM9, PRR30, CGREF1,
DST, FSCN3, NDUFA13, AAR2, C1QTNF9B, OR2W1, NXF2, GALNT7, ZNF716, AMBN, MCTP2, ZNF124, BBX, HP1BP3, KAAG1, HOXA10, SEPHS1, LIPM, PCBD1, PRPF39, CTAGE1, TDRD3, ERICH6B, KCNN2, CNNM1,
CLCN3, MALRD1, GDPD1, LUZP1, CFAP44, HMGA1, OR5J2, CLEC1B, OR11H4, HOXA9, GREB1, HAND2, CTXN2, EML5, CEP192, PCDHB16, PARP14, IL18R1, SFTPC, MID1, HEXB, RASAL3, JCAD, ZNF780A, MAP3K14,
TIMM13, DEFB127, ARHGEF10, NMNAT2, IFNA2, TRMU, ARHGAP21, AKAP13, KLHL29, RHOBTB1, RIMS1, TMEM126B, PCNX1, CCDC184, GSN, UPK1A, IDH2, ITSN2, BPY2, MTR, FCAR, CCR7, SNRNP27, SARM1, ESRRG,
CTSV, LAMA3, CYP27A1, ERMN, TLCD4, NSMCE2, GLIS3, FCHSD2, DRC7, WDR48, CCAR1, CCDC88A, ABCA7, RRAS2, OTOP2, PLCB4, SSR1, NBEA, UMAD1, HCCS, P2RY12, CP, SLC30A10, PRRC2B, ATP5MC2,
AGAP3, TBC1D23, REP15, PRM3, LRAT, PSMD8, IMPDH1, CST7, AIRIM, MTRNR2L7, CIZ1, MYCBP, MC5R, OR6C65, NTPCR, HLA-DQA2, SMARCA1, CSTF2T, MIER3, COMMD1, KLRC3, COQ3, SPANXA2, HBS1L, FCRL2,
SLC25A24, ZNF227, ANO1, CHM, MUL1, ZNF532, MORC4, NEK4, ZFX, CCDC178, HCLS1, OR8H2, ALKBH8, SLIT3, OAZ3, NEU3, UBAP1L, NR5A1, RALGAPB, RUNX1T1, GMFG, RMDN3, FA2H, CLASP2, TMEM196,
SRP72, CPA3, GPR143, H6PD, GUCA1B, UTP4, CLASP1, SP5, CRYZL1, CCDC39, SPOCD1, FBXW8, TEX10, THSD1, IRX2-DT, TES, RC3H2, PTPRN, EPN1, S100P, LAMA2, HOXC13, SPMIP9, YKT6, ZNF195,
NEMF, CAPZA2, TRPM7, ITGA6, HOXA11, ARHGAP15, CNR1, XRRA1, RAB24, UBE3B, CLK1, PCCB, OCRL, UHRF2, HOXA3, ZYG11B, SGTA, NELL1, LYZL1, RAB3GAP1, NT5C3A, ARMC3, CNTN5, APLP2, DARS1,
PLPP1, GTF2IRD1, NF1, PHTF2, MB, BNC2, SINHCAF, CYP4X1, FBXL4, TIGAR, IQCJ-SCHIP1, NSMAF, ID3, KANK1, WNT4, C1orf122, TMEM60, REN, CENPS, PRKRA, DEFB107B, ALAS2, RHOV, TLK1, MSANTD3,
CTNND2, CES5A, SLC20A2, TAS2R14, MIA2, SYT16, TYW3, HK1, SPOCK1, COL17A1, PTS, PPME1, DTD2, CLRN3, TAS2R10, LYG1, CASP4, NLRP8, SMIM10L2B, WWC2, SPX, HMCN1, SERPINA11, PHGDH, TARBP1,
MS4A4A, TMEM182, HEXA, PPP1R21, HTR1B, NXF2B, TBX15, COPB1, SLC29A2, FAM32A, FTHL17, HECW2, RICTOR, AGTRAP, IQCJ, PRIM1, RIGI, OBI1, USH1G, PLN, LARP4, CLEC11A, KIAA1328, DOK1, ASNSD1,
CYTIP, RANBP17, FERD3L, BMAL1, DNAH2, PLSCR5, MMS22L, SLCO1B7, CACNA1C, RGS12, KRTAP10-1, LDB3, TRMT11, XKR5, AQP4, TSSK6, FGF1, ADAM10, SAG, KIF25, NUP214, ZNF837, LMNTD1, ADA2, TNRC18,
VWA5A, GCH1, IGSF1, UTS2, ITSN1, RNF10, KIAA0408, DHCR7, SLC8A1, TMEM163, MRPS35, LAMP2, SBSN, BAZ2B, TXNRD1, LAMP1, KRTAP3-1, CHURC1-FNTB, LRRK2, ELMO1, GHR, VTN, ROBO2, KRT31, SF1,
FAM111A, PRM2, EIF2AK2, CACNA1E, GALNT10, TAC3, MTMR11, MSRA, GNA12, SP8, SPRY3, USP40, SLC7A3, ITPRID1, ZNHIT3, MEP1B, CCDC112, BSN, ACTB, SLC35G6, LINC02881, PCDH10, CDK14, RTN4IP1, RNF111,
NPAS1, EFCAB6, UGT2B11, SERPINB5, SCMH1, ABCA13, NPIPA5, RABEP2, PLGLB2, TBC1D31, DMRT1, GLRX3, COQ8A, CLEC6A, TRPM1, IRF8, LTN1, EIF3H, NOL10, TMEM184A, UGT2B28, PFDN4, ARIH2, NAV2, TTC21A,
GCGR, OXR1, ZFYVE16, BNIP2, TRIM34, GOLGA1, GOSR2, LCE1C, IFT38, NPLOC4, SSX4B, COQ2, LRRTM3, CTNNBL1, RGS13, ZC3H11A, DNASE1L3, SNURF, TMEM69, RPE, IFT70A, N4BP3, MAP1B, SPTBN1, CXCL11,
TSHB, AMPH, CDH26, OR4D11, SFXN1, ZNF107, CALB1, RERE, PI15, BANK1, CCDC50, HMGCR, CHURC1, PEX12, CABYR, RNASE6, SAMD13, ODAM, TRAPPC3L, TOGARAM2, SERPINB6, CEP41, PHF6, TCAF1, ELAC2,
CNEP1R1, DMBT1, UGT2A1, CYB5R3, MYOM1, ZFP62, PRR27, NOX4, PTP4A1, OR2Z1, MYH7B, USP8, TRMT10A, ZNF790, TDRD7, FOXP1, CDK18, FSCB, NPIPB3, ABRAXAS1, PKM, SLC3A1, FANCC, C5orf63, PPIP5K1,
CDH12, CSAD, HOXC8, HTR1E, NISCH, ARHGAP19, LIAT1, SLC25A37, OGT, SENP5, FASTKD5, NAPG, WNT5B, SLC22A16, ROCK1, SPIRE1, EPB41, TMSB15A, TRH, HOXC10, KL, UGT3A1, HNF4A, NTNG1, DNAAF11,
HOXC11, DOCK10, LINS1, PEX6, POLQ, IL23R, SIX1, SGIP1, SLC4A5, TICRR, CELF2, RHOT1, TRAPPC10, GABRB3, SPEN, SSUH2, RP1, NPIPB5, ZNF503, SDCBP2, ZMAT5, OR5AC2, CERS5, NCOA2, OR13C2,
MZB1, ASB12, AMOTL1, OGN, RASA1, B3GAT1, FAM114A2, UGT2B10, UGGT2, PCDHA13, UBOX5, MAPRE3, NME1, CDC42BPA, MINAR1, PDE11A, CDKAL1, SSH1, TREX2, SEC13, CELF6, TMEM26, ORMDL1, EMSY, ICE1,
AKAP19, C1orf198, SPATA31A6, UBE4B, MLH1, NONO, CABS1, PCDHB7, DEFB108B, MAN2A1, RCN1, MYL3, ZNF239, KMT2A, DOCK5, CNTN6, PHKB, PDZRN3, CACNB1, ROPN1L, DNAH5, BKGD, OR8H3, ZNF415, PRSS50,
DCN, LAS1L, SLC66A3, ZNF510, KRTAP23-1, LRP2BP, SAMSN1, GLYATL3, CRYM, DDX60, NME1-NME2, TNIK, EN1, KIF13B, NNMT, HNF4G, SNTA1, CTXN3, NAGK, NBDY, SAMD11, BRWD1, LRRC63, RNF8, ADGRG1,
C1orf226, HOXA6, LGI4, PATJ, YME1L1, SH2D1B, CDK3, DEPP1, FAM81B, BTBD10, ADIPOR1, CALML5, ATP5PO, PRL, TTC17, ADAM7, FAM156B, SETX, GBP5, KCNMB3, TOB1, RIC1, DPPA5, SAMD8, HDAC8,
DNAAF5, PLGRKT, CSPP1, C5orf67, LCE2B, ANKRD9, BLCAP, SLAIN2, FETUB, ZNF735, KLRC2, MRO, IL20, SMG1, EMX2
